Organism: Homo sapiens
Source: miEAA, miRTarBase mature

microRNAs (2):
- hsa-miR-302f
- hsa-miR-4803

microRNA set: NPY2R
